# tRNA 5-taurinomethyluridine synthase activity

Organism: Pseudomonas aeruginosa PAO1
Source: Gene Ontology annotations
Aspect: molecular function
Evidence codes: IBA biological aspect of ancestor

Catalysis of the reaction: 5,10-methylenetetrahydrofolate + taurine + GTP + H2O + uridine34 in tRNA + A = 7,8-dihydrofolate + GDP + phosphate + 5-taurinomethyluridine34 in tRNA + H+ + AH2.

Genes annotated directly (1):
- gidA (tRNA uridine 5-carboxymethylaminomethyl modification protein GidA): contributes to, IBA

Identifier: GO:0160236
Parent terms: is a transferase activity; is a catalytic activity, acting on a tRNA
